# positive regulation of transcription from RNA polymerase II promoter by galactose

Organism: Macaca mulatta
Source: Gene Ontology annotations
Aspect: biological process
Evidence codes: IEA electronic annotation

Any process involving galactose that activates or increases the rate of transcription from an RNA polymerase II promoter.

Genes annotated directly (1):
- NCOA1 (nuclear receptor coactivator 1): involved in, IEA

Identifier: GO:0000435
Synonyms: up regulation of transcription from RNA polymerase II promoter by galactose; up-regulation of transcription from RNA polymerase II promoter by galactose; upregulation of transcription from RNA polymerase II promoter by galactose
Parent terms: is a positive regulation of transcription by galactose; is a regulation of transcription from RNA polymerase II promoter by galactose; is a carbon catabolite activation of transcription from RNA polymerase II promoter
